# Top 500 down genes for SARS-CoV-2 infection in Rhesus macaques at Group 1 dose in PBMCs at 2 DPI from GSE156701

Organism: Homo sapiens
Source: Enrichr library COVID-19 Related Gene Sets 2021
Set type: gene sets from coronavirus studies: infection signatures, host interactors and screen hits
Resource: https://maayanlab.cloud/covid19/

Genes (467):
HIGD1A BDKRB1 CENPE PTPN4 OSBPL11 UBE2W MTMR10 HCAR2 TGFBR3 TSEN34 IL33R TSNAX EYA3 UBL3 MOCS2 ARB2A FBP1 CASS4 PHOSPHO1 UBL5 CCDC159 CHST2 SENP7 IKZF5 PHACTR1
WDR82 COL15A1 TGM3 ZNF217 UNC119B CD46 RGS14 ZNF346 POLR2D PTPN22 PPM1M METAP1D KBTBD7 ASF1B OSBPL2 IL23A STXBP5 EIF3L DSTYK SLC25A16 PDLIM7 KCNH3 DBNDD1 CUL3 FRY
ZSWIM4 MAP3K2 LTB APPL2 ZNF770 TMEM40 LPCAT1 ZNF845 RGS18 ZBTB44 SULF2 KLHDC2 KLHL2 CDKN1B EGFL8 SGMS2 CPD SLC25A40 LRRC32 HOXA1 HOPX TNPO1 BACH2 LAMA5 LTC4S
MED21 FAR2 PLCB2 GNG2 BEND7 KCTD7 CLC ZNF816 RPS13 IGF2R KRR1 IGF1R ZBTB18 PDE6H LPP THAP10 ROPN1L CR1 TSPAN33 ABHD3 RAB6A FBXO38 TMEM167A APOLD1 CD244
SAMD8 USP28 GNAQ SNRK THAP5 SLC31A2 SERPINE2 ACTR10 TBC1D17 PRKACB ATF1 CYB5R1 PHKA2 ATG2B GNPAT SLC25A29 PELI2 CYB5R4 KIT HEXIM2 CDK19 PPARA ATP8B4 XYLT1 KLF7
MME ATG13 PLCB1 ZNF398 KCTD12 PYGM SAP30L KLHL24 UIMC1 ATP9A NR2C2 CA8 TXNDC16 GK TTPAL HERC1 SLC7A11 PARP16 SENP2 PPP1R15B SLC4A7 RSPH3 DHRS3 ABI2 COL18A1
PTPN12 TMEM216 ANKRD44 CNR2 CNIH4 PDE7B SPTB MEPCE GLRB ATG9A MGME1 PROK2 GCAT FCER1A PET100 PTGES CD300LD CBX7 DIRAS2 NSA2 AKT2 PI16 TRAF6 MYBPHL MPP7
PDE4B NUMB CSGALNACT2 FUZ ZBED6 TP53INP1 FAR1 B3GALNT1 GALNT1 TMED5 TMCC1 SEC61A2 ANKRD22 ZNF175 TGFA SLC12A4 CPA3 MGAM TMEM38B RBM12B AHR BBIP1 TMEM39B EGLN1 VCL
DCAF8 MAML3 PFN2 RC3H1 TBPL1 CNST AMD1 ELOVL5 MCU RASA2 ZNF853 MNMIP1 TIGD7 KLRB1 WNT5A BCORL1 SOS2 NEK7 MSRB3 APBB3 PPM1F ATP13A3 DIP2A YPEL1 TMEM50B
STXBP6 WDFY2 SNTB2 IFT57 SLC12A6 PRDM8 BDKRB2 TEX2 STK17B MBD6 RIT1 SAT1 FBXO33 PPP2R5A CYBRD1 DENND6A NLRX1 CHI3L1 METTL23 HECW2 CNNM3 SH3BGRL BNIPL CRY1 ZNF776
ARRDC4 HTRA2 LYSMD1 DRC12 TP53INP2 REPS2 YIPF6 ULK1 PAG1 IPMK MLH3 ATP9B SLC16A7 IVNS1ABP CD300LB RRM2B RB1CC1 SYNJ1 MS4A2 CLEC4E BCL2A1 CYSTM1 JMJD7 GZMK TMEM71
RAB11A SRGN KIF1B H6PD TMEM120A IPCEF1 IVD CEP120 CEACAM8 VPS36 UBLCP1 ATG2A SMURF2 STEAP4 TMEM154 TRIM52 CHKA CCDC126 LGR4 TDRD6 CLEC4A LRRC4 DEF8 TSPAN32 ZNF397
ZDHHC18 FKBP14 PIGX CTSK TTC13 PNMA1 CDH26 ATP11A ZBED11 UBE4A EIF4E3 ARHGAP42 OGT FOXO4 KLHL5 SLMAP GUCY2C SKIL PHYH PTAR1 ADK MPZ FAM167B TSPYL5 IRS2
ATP7A SOCS2 RAB21 SNX13 SNAP23 ZNF746 NABP1 YPEL5 FNBP1L FEM1C BMX PPP1R35 AP1S2 IGF2BP3 SLC12A9 PDZD8 PPP3CA GMCL1 CDK5R1 DUSP11 PHF12 KLRC3 ADORA2B TACC1 SH2D1A
LIPN TTC33 ZFYVE16 POGLUT1 SMNDC1 FGFR4 ZNF615 ZNF654 CDK6 EEPD1 CASP3 FOXN3 P4HA3 CLK1 DENND4A RP2 ADAM19 SLC45A4 RNF103 RPS6KA2 KATNBL1 PAFAH1B2 TGFBR1 TLR8 HSPBAP1
MAP3K15 EPM2AIP1 PPFIBP2 NMNAT3 BACH1 NHERF4 EPDR1 TIGD3 DAW1 SLC19A1 ZCCHC8 FBXW7 AGTPBP1 LST1 IL1R2 CCDC125 TBL1XR1 ST6GALNAC2 ABHD12 MPZL3 DHRS12 ZNF766 VPS37C ZDHHC17 MPZL2
KLHL9 PODXL2 HEXIM1 RELL1 ARRB2 ZNF736 CCNG2 ZNF841 SORL1 IFITM10 ZNF24 KLHL21 CACUL1 LYRM7 COCH EIF4A2 RPL30 CCNT2 CLK4 CPNE2 MOK TP53I3 DENND3 UBE2B PTGS2
RPRD1A PHF5A HERC3 ELF2 TMIGD2 CDK2AP1 GSK3A SRPK2 BET1 EZH1 APBB2 TPCN1 EVI5 PITPNC1 CETP FAM43A CNOT6L OSTM1 PLEKHG3 AKTIP RGL2 ORM1 ABHD5 WBP1L AGO4
STAG2 ARID4A TRAPPC8 ZNF652 PIK3CB USP45 FCHO2 ATOSA RBL2 PDE3B SAP25 CHML ZNF614 PHF2 HDAC4 PID1 UBE4B

Study: GSE156701
